Rho GDP-dissociation inhibitor binding
Bos taurus, Gene Ontology annotations

Binding to a Rho GDP-dissociation inhibitor protein.

Identifier: GO:0051022
Synonyms: Rho GDI binding
Parent terms: is a GDP-dissociation inhibitor binding
Aspect: molecular function
Evidence codes: IEA electronic annotation; ISS sequence or structural similarity

Genes annotated directly (2):
- PLXNB3 (plexin B3): enables, IEA
- RAC1 (Rac family small GTPase 1): enables, ISS
